# GGAGUCA

Organism: Gallus gallus
Source: miEAA, miRBase Seed family mature

microRNAs (1):
gga-miR-1685-5p
